GTF2B (part 1 of 3)
Homo sapiens, Harmonizome dataset ENCODE Transcription Factor Targets

general transcription factor IIB. This gene encodes the general transcription factor IIB, one of the ubiquitous factors required for transcription initiation by RNA polymerase II. The protein localizes to the nucleus where it forms a complex (the DAB complex) with transcription factors IID and IIA. Transcription factor IIB serves as a bridge between IID, the factor which initially recognizes the promoter sequence, and RNA polymerase II. [provided by RefSeq, Jul 2008] (NCBI Entrez Gene Database, 2959)

Link: http://www.ncbi.nlm.nih.gov/gene/2959
Set type: transcription factor
Association: target gene-transcription factor associations by binding of transcription factor near transcription start site of gene
Measurement: transcription factor DNA-binding by ChIP-seq

Genes (6764):
TMBIM4, SSR3, SEPT5-GP1BB, ARPC1A, PDS5A, DCUN1D4, LGALS8-AS1, IL17RA, WDR4, COL6A5, KLF6, CYP3A5, MIX23, ACBD6, CLUH, COX20, CASS4, BAMBI, CEP170, SNRNP40, RNASEK, USP37, HPS4, RRS1, RCOR3,
GAB2, CRYBB1, PPM1B, PSMC2, CMC2, TAB1, GPSM2, ISY1-RAB43, SHF, ECPAS, ARIH2, PEX12, RND1, CFAP69, FBXL5, SETD5, ADCK5, DYRK1A, TRIM24, ANKRD13C-DT, ZCCHC17, CUL1, TIPARP, ESCO2, MFSD1,
GULP1, ESCO1, SNORD61, RGS10, ALKBH4, OTUD3, BRAF, RPL28, THBS3, ZYG11A, ARMC10, SEC13, ARFIP1, CTC1, MIR3184, WDR27, HSPA13, CCDC142, EMC1, YWHAE, EAPP, NDUFB11, IGFLR1, FOXD2, KHNYN,
CDCA8, UBOX5, USP1, ANXA7, TMEM191A, TP53, CENPO, TMEM126B, TBC1D32, KTI12, EXOC5, GSK3B, MTX2, COMT, SERHL2, ZNF440, DLST, PRECSIT, QKI, MRPS26, EPC2, H3C10, NECAB3, BAD, PARP14,
PCGF6, GUK1, PDIA4, COMMD10, NAP1L1, PARP4, PABPC4, DTWD1, ORC3, RARS1, JMJD4, SRRD, CWF19L1, MICALL2, LOC150776, HPGD, ID1, RPL34, SNX9, ITPRIPL1, PPP1R12B, RPS6, JPT2, TENT5A, GPHN,
NOP53, KIFC3, TBC1D23, EMC2, BEX2, PDCD2, UBQLN1, DDB2, HILPDA, CRPPA, INVS, MYOM1, ZNF771, SNX2, BKGD, ZDHHC14, FZD9, SCO2, COPS2, ATF2, TLE3, PSAP, IRGQ, NUP85, SLEAR,
TMEM109, NRBP1, TTC23, ELF1, EZH2, KLC1, NR1H3, PTOV1, GP1BB, WDR75, XKR9, MAP3K12, RFESD, RRP15, UBE2Z, ANAPC5, SRSF4, OAT, GEMIN8P4, POLA2, RPL36A, STRADA, KPNA5, RBM8A, PGGT1B,
BEND6, PLEKHB2, TCTN1, MT1X, RAB10, SEPSECS, RBX1, CETN2, AGFG2, NUP35, ITPR1, PACC1, SYDE2, PSMC4, CEP350, SLC39A6, RHOH, ABHD18, LENG1, PTRH2, MKRN1, LOC339807, OLA1, ZNF460, TTC19,
ZNF436, ZNF266, NELFB, ACVR1, ARID3B, ZNF92, CAGE1, ZNF443, LOC100272217, METAP1D, MAP3K1, TERF2IP, KAT5, QSER1, SLC35E3, SLC49A3, SLC35C1, PRKCSH, ATAD3A, SFXN5, C6orf62, NMRAL1, EIF2AK3, ZNF202, SLC30A5,
MTMR9, THG1L, RPL35, RCN3, SNX14, UBE2E3, NPAS4, WDR74, KMT2A, MTHFR, ATG13, SLC25A33, PGK1, DIAPH3, SLC35A3, LNPK, PTGER3, PEX26, PPIG, RABEPK, SNORD18A, GGA2, SNORD48, COMMD3-BMI1, LMAN1,
CAPZA1, SASS6, UBL7, RPL21P28, CARD19, ZFAND2A, INTS6L, MIR196A1, CDPF1, ZNF826P, BCAS2, CTNS, MPV17, ATR, CHAC2, TRMT11, JMJD1C, SENP1, AGK, PPP2R5D, HECTD1, ISG15, MTIF2, CHKA, YTHDF3,
ELAC1, PACRGL, MDN1, KDM6A, URGCP, ZNF595, ZNF142, TAGLN2, ALKBH8, MARCHF3, ACAD10, MAN2C1, NOP2, TPGS2, GMEB1, WASHC4, SRP72, NAA16, CETN4P, ZEB2-AS1, KBTBD7, POLI, MIR3912, LOC643770, NXF1,
FAM216A, PNISR, EED, H2AC15, MRE11, HSPB1, MOB1A, LMBR1L, GOLGA4, SPATA33, CPPED1, NAPEPLD, NBN, ARHGEF12, CCRL2, PPP2CA, SELENOI, CEP78, GATD1, LBX2, ZEB2, SUB1, SNORD27, SETD6, DHPS,
ABHD14B, ZBTB35, NUP205, PON2, H2AC4, SRRM2, EDC3, UBAC2-AS1, HNRNPUL2-BSCL2, CCDC47, AGL, NRARP, PRDM15, MAP2K5, PLOD3, METTL23, SPTLC1, PMS2, IMPA1, ZNF670, IQGAP2, AP1AR, MOB1B, KDSR, VRK1,
AGO3, MLLT10, ADH5, FDFT1, CHD1L, MFGE8, ZMPSTE24, DAD1, MIR3917, RRAGA, KLHL28, GOT1, CNIH1, FLVCR1-DT, TRDMT1, TMEM267, MIR484, IFRD2, ETS2, MYD88, GRIPAP1, MLH1, MGC72080, GNA13, CFAP20DC,
HELZ, CEP250, BANP, GCDH, CENPK, MCM8, AFG1L, COX6C, TUG1, ZSCAN31, KMT2E, H4C9, RPS15, MORF4L2, ZC3H4, CDK17, FAM149B1, VDAC2, SEMA4F, RCC1, HSPA4L, TOR1A, HAS3, UQCC5, EIF4EBP1,
TMEM87A, SMIM11, UBA1, CYBRD1, TAOK3, CEP295, PRDX3, ELOVL3, HDIP1, LOC100129361, SNRPA, DGLUCY, UGGT2, RPS20, COQ6, LINC00339, AMZ2, NUBPL, CTF1, TRAPPC9, CHAF1A, TMEM256-PLSCR3, LOC100133315, PRR20B, GFM1,
BAZ2B, C1orf53, POLA1, ZNF397, COP1, ANAPC15, MFSD8, TIPIN, RPL38, SLC2A3, TMED5, RNF207, RPS28, HFM1, MYL6B, SH2D2A, TRAPPC13, DNAAF6, ZBED8L, PRMT6, ZNF777, TMED2, TIPARP-AS1, GDAP2, ZNF564,
CDKN2AIP, DCAF13, EIF3B, FAM13B, TRAF4, GAR1, EIF4E, BTAF1, ZBTB25, G6PC3, ZC3H6, ORC1, GADD45B, SINHCAF, LYSMD1, RFX3, TENT5C, IMPACT, NKAP, MIR3188, SERINC1, CBFA2T3, RNF141, MCEE, TIGD7,
SNORD42B, CBX4, PPP6C, RPL13AP5, CLDN12, DNAJC8, ZNF93, MEIOB, METTL4, NBR2, MLXIPL, WDR89, ARSK, MST1R, MIR4732, SEPHS2, PRKACB, SUZ12, PAGR1, C1orf216, GDA, DDX25, F11R, WWC2, NOL12,
AKIRIN2, RAB9A, PREPL, NEBL, NSD2, DDX59, COPG2, TMEM120A, NIPSNAP1, RAF1, MORC3, KLHL7, SEPTIN7P2, DPH5, SRSF8, HACL1, CCPG1, ZNF785, TBC1D24, RBM39, DYNC1H1, TENT4A, BNIP3, LRRC40, SEC22C,
MIR92A1, TRIM4, WBP2, C10orf88, PGM3, MIR148B, UQCRH, SEC62, RPS6KB1, PRCC, IRF2BP1, UBE2V2, PIP4P1, NUDCD3, SEPTIN2, ZFAND5, LIN28B, SSR4, DDX21, EI24, ASTE1, NUDT6, LDAH, POC1B, CCT4,
LYRM4, STIM2, CEP63, IDE, HAUS5, CYB5R4, COA1, LPAR5, LTBR, CCDC121, ECE1, SNCG, TFPI, DBF4, RPS3A, KGD4, RNPEPL1, INO80E, ZNF688, AP3S2, MFSD12, LINC00052, MAGEF1, NOB1, CLDND1,
DDIT3, TMEM106B, RWDD3, RPS8, ANXA2, IKZF5, CDC5L, MICOS10, LOC256880, EXD1, ERO1B, SDHD, SLC3A2, PCSK9, PIGM, SLC30A9, DLL4, LOC100289361, CHM, VPS33A, PRRG1, PDE7A, MARK3, IL27RA, SHCBP1,
NUCLEOLIN, DHRS7B, AGTRAP, RFWD3, ST3GAL3, KIAA1586, ALMS1, ATP6V1B2, SPTAN1, ASXL1, ETFA, MUS81, EIF4G2, SART3, CRLS1, TAF1, DNAJA3, RBM7, ICAM4, MMACHC, KDM4C, POMK, LAMTOR3, DOCK9, FUT2BP,
USP8, TMX2-CTNND1, DCAF10, SNORD45A, PMPCA, H2AC8, JPT1, AP4B1, TAF4B, ATM, FRRS1, CLTA, MPPE1, CHMP4A, ZMIZ1, FTO, RPL32P3, MAP3K6, ZBTB41, EEF1D, UFD1, CDC42EP2, EDF1, TTC41P, EXPH5,
TYMS, AMACR, ALKBH2, MMS22L, MIR7-3HG, RAN, ZMYM1, SOCS7, PRUNE1, DUS3L, ZCCHC8, MYL12B, EWSR1, EIF1AX, C9orf78, TSKS, ASB3, CRAT, CALCOCO1, ACP2, RNF167, RBM42, SHPRH, GFM2, ARK2N,
ZBTB21, NCKAP1, EIF2B5, WDR44, ATP6V1G1, KLHL24, OTUD7B, TM7SF2, MAP1LC3B2, LEMD3, DCPS, ZNF79, BCAP29, SC5D, KDELR2, LAMTOR2, AAGAB, FKBP5, SCAF8, FBXO5, LOC440600, SGO2, MBD5, ZFYVE1, ARID1A,
VAMP3, FOXA3, BMS1, ABHD10, SH2B1, ERI1, CCNB1IP1, SOAT1, MAP7D1, H1-10-AS1, XPO7, PEX1, DARS1, WDHD1, POLD4, LRPPRC, ARHGAP18, MRPS16, RPL27, HDDC3, ACAT1, SAMD4B, TAX1BP3, DCLRE1B, MIR4678,
CHMP4C, AKR1C1, LASP1, ESRRA, SIRAL2, MOSPD3, LIMD1, KBTBD8, RNU4ATAC, TMED10, L2HGDH, VAPA, ATP5F1D, THAP2, PSMC3, RPL30, FOXK2, NRIP3, DCP2, MRPL51, C2CD3, SLC15A4, DNASE1L1, CTPS2, RPL24,
KIAA1143, RNF182, CD69, ZNF691, PSMD7, ZNF251, CENPA, CREB1, ACAD9, STRAP, MRPS18C, PPP2R3C, MVD, NUCB2, NAGPA, GEMIN6, CYP2R1, SFT2D3, ALYREF, YIPF2, DYNC2LI1, WNK4, TCHP, MIF, CXCL3,
SNRNP200, TASP1, RHPN2, DNAJC16, MCMBP, KHDRBS1, TCF25, RIOK2, IQGAP1, DGCR8, DNAJA2, KIF18A, CYB5D1, SNRNP35, GHDC, NDUFC1, KDM5C, NDEL1, CDS2, NME7, TYW5, CD58, SDR39U1, METTL21A, SFT2D2,
ACOT8, CIPC, BAHD1, UBXN4, IFT56, FNDC3A, BRAP, ZNF546, SETMAR, CNOT12, TRAPPC2, TSACC, TFRC, GOLGA1, UBE2W, LUZP6, PSMA1, UQCC1, MIR1292, BLOC1S5, PHACTR4, LACTB, TMED4, RAP2C, HERPUD1,
ZNF680, ZNF107, HEPH, ARID4A, ATP5PF, SNORD54, IL18, IMMP1L, ZNF473, PKIB, SMPD2, CAMKMT, KRIT1, GTF2A2, SLC13A3, SLC29A1, RCSD1, SDC4, ZBTB1, DDX46, TSC22D4, UBE2B, SDF4, RAD52, CTXN3,
DNMT1, GDI2, TMPO, B3GALNT2, PFKFB4, STING1, PCGF2, PHF7, DEPP1, CASP6, DDX3X, FAM220A, TBL2, FAM78A, CHMP1B, PRADC1, FBXO15, RFC5, ZDHHC7, POMT2, SRRM1, ACACA, FAAP24, CLK1, DBP,
NPLOC4, CYP20A1, CPEB3, KBTBD6, PRR13, NUDT21, PPIL4, DUSP19, KDM5B, ZNF347, DONSON, NT5C3A, LPCAT4, LSM1, PACS2, SNHG5, KAT6A, KRT8, POP1, CFAP298, TMEM237, ICAM1, NCAPD2, ARHGAP12, PLEKHG4,
POLR3D, KLF3, CCM2, LRCH1, AHCYL1, KICS2, EXOSC9, CCNT1, TTPAL, GSTZ1, DNPH1, PUM3, S100PBP, RNPS1, KIF9, PQBP1, FAM234A, RUSC2, CACTIN-AS1, ACER2, FZD1, METTL9, SMC3, ABCA11P, UTP6,
RFC2, HYKK, H2BC26, CHURC1-FNTB, RNF169, LOC100507250, PET117, RAB23, RPAP3, CBX3, TMEM183A, NEMF, VTI1A, WDR11, DDX5, ANKRD17, CYP26A1, SMIM15, SPHK1, DAGLB, PRRC1, MOCOS, SIRAL1, SOX12, GET1,
GLG1, KIF21A, VAMP4, CCT7, SMIM20, ZZEF1, RNF11, VRK2, ATF7, ENOSF1, AASDHPPT, RPL9, SLC25A51, RNF168, MIR4733, SPN, MNMIP1, FBXO9, LYRM2, EEF1B2, RGS2, SERPINB1, UBP1, ETV4, RPL39,
SLC2A4, TXNL4A, SLIRP-OT1, ZNF432, SNUPN, FASTK, NDUFS8, RPL36, CISD1, ZBTB4, ATG5, KLHL27, ZWILCH, FBXO42, TRAF2, ZNF510, SLC29A2, TRAM1, BROX, NDUFV2, KCTD5, TASOR, SETD4, RUVBL2, PPA2,
NXT2, PRELID2, TRMT10C, FAM114A2, MTERF3, HYAL3, TOMM22, PHKG2, CSTF1, CISH, C5orf34, LOC100506083, OFD1, TMEM50B, GALNT7, APEX1, PMF1-BGLAP, SLC22A5, NACC2, SMCHD1, KANSL1L, ZC3H15, RPIA, PURB, TULP2,
PXT1, NUDT19, CELSR3, HAUS4, SETD3, PIM1, TRAPPC11, SUCO, ZNF22, PURA, AP1S2, MCTS2, RPN2, UHRF2, ZNF600, AARS1, GLYR1, FAM135A, UNK, DNAL1, HYCC2, HSBP1, WWC2-AS2, GSS, KLF9,
TUBB4B, PNPO, VIM, MIR3191, UBAP1, PEX2, IER5, PPIL6, GDF9, SLC25A32, DANCR, FKBP7, LTAP1, ZNF780A, TBCK, ITPRID2, PURG, MOCS3, BBS9, SLBP, ERBIN, ARHGEF11, PLD1, PLK3, PEX19,
ZBTB7B, DSC2, MRPL10, KPTN, ZNF607, LSR, MBLAC1, SACM1L, CDHR2, C2orf42, SLC8B1, PPIF, CCT8, PRR20C, POLR1F, SQSTM1, AURKA, TRAPPC14, C12orf57, SEH1L, ARL2-SNX15, RNF139, SPIN3, AGPAT1, ABT1,
NDUFA13, BAZ1A, ZC2HC1C, PPAN, CARINH, TRAF7, SNIP1, VMA22, TTC21A, ATP5F1B, TLCD1, UFL1, SPAG7, CENPM, ZNF175, PIGO, PTMA, PIN4, MRPL12, ZC3HAV1, MIR4258, INO80, RNF19A, DNAJC14, UTP11,
ENO1-AS1, MYO18B, TMEM18, MRM2, ANGEL2, TMT1A, LZTR1, RAB11FIP1, AGBL3, MED15, IRAK1BP1, FRG1, CCDC6, CCDC136, CUL7, UBR4, FNBP4, EIF3H, GSTM4, MED17, MINPP1, PPP1CC, CDIN1, PRMT1, CBX3P2,
MGA, DNAJC9, CYTH3, CRIPT, ASH2L, PNPLA4, HNRNPR, C11orf71, LOC100507373, BRCC3, KIAA0319L, SYCP2L, MNAT1, SLC35B4, ZNF436-AS1, AAR2, BSDC1, ZBED8, ZCWPW1, HOXB2, CCNJ, RAD9B, ZNF815P, PKLR, HELB,
FDPS, GDPD1, BMPR1A, RNF217-AS1, ZNF626, CSE1L, DECR1, SPEN, SLMAP, TENT5B, DYNC1I2, ZNF629, FANCM, FAM120A, MAK16, GNAQ, OR52A5, CMC4, ACTL6A, SENP5, ZFAND1, FEN1, SEPTIN6, BCL6, PEX11B,
TXNDC17, SNRPD3, EEA1, NTRK1, TMEM161B, DLAT, NOP58, LEKR1, ABCD3, DSN1, CASP8, NMU, VEZT, FBXL17, ARL6IP6, PLEKHA3, GATAD1, TAF1D, ACADM, PRP4K, GNB4, MKRN2, PRKAB1, FIS1, ARHGEF1,
FLVCR1, TSR1, NDUFS6, PTDSS2, CAT, SMARCE1, COX8A, CC2D1B, CAVIN1, RANBP1, PLBD2, NOL7, RHOT1, PDIA3, MRPL57, UBFD1, TM9SF4, DHCR24, PRKRA, IPO7, CBFA2T2, SUGCT, RBM12B, C2orf76, FRYL,
REPIN1, PRPSAP1, DMWD, COA7, LYRM7, FHIP1B, HIRA, AGBL5, SPART-AS1, RPL6, GPR137C, CTSL, ANKRD18DP, RIOK1, SLC40A1, MRPL3, HNRNPM, CRK, INTS12, RNASEH2B, EPC1, GNB1L, DXO, SELENOF, SNORD4B,
MRPL42, SAFB2, RNF25, ZNF701, ADAM17, ZKSCAN3, ZCCHC9, CDNF, SLC25A16, GADD45A, STYX, CGGBP1, H3C2, RPUSD3, MACIR, TXNL1, ODAD4, ANO6, MAP3K5, GAS5, PGBD1, LINC01816, ZNF774, ACTR3, OSGEPL1,
HMGCL, HERPUD2, CHTF8, MIR1538, MTPN, PJVK, UQCRB, KATNA1, LOC100506368, MAP3K8, DDX10, GRPEL1, PIGV, NUDT5, ADGRB3, TBX6, UVRAG, H2AC12, DLG1, PRRC2C, IGHMBP2, CDC23, LSM14A, RNF149, ARMC7,
H1-3, H2BC1, C15orf40, UBE2A, ALDH4A1, RBSN, ETV5, ZNF555, HELQ, ZNF121, ERC1, ATF6, PHB1, PRDX1, RABL6, PKD2L2, MRPL44, UROD, UGCG, TAMM41, PSMG3, UBE2F, HSD17B11, C12orf43, SFXN2,
LCMT2, NFE2L2, ELP2, SLC9A8, RPL10A, PIK3R3, RPLP2, SRSF3, COQ10B, MAVS, CCNYL1, BBS5, FUT4, CDKN2C, PUS10, SMIM19, OTUD5, ARHGAP5-AS1, GMNN, FYRD1, ZNF639, ARL1, MEIG1, DCTN6, ZNF394,
TBCA, ABL1, SPAG4, RANBP9, MXD1, SEC24C, APC, CDK5RAP1, ATG4A, LCA5L, REXO1, BCAT1, BUB1B, CALR, SLMO2-ATP5E, EEF1A1, MIPOL1, SF3B3, MAP1B, PPP3R1, TRAPPC3, ACTR3C, CLTB, NEK4, RAB33A,
NSA2, OS9, ANKRA2, NELFA, RNASEH2C, BTBD19, FBXL12, SPRYD4, HNRNPK, PTP4A2, IFT80, AKR7A2, SF3B5, ZKSCAN2, BLCAP, BCLAF1, NEK7, TSC22D2, H3-3B, HNRNPA0, SLC66A1, EEF1AKMT3, UBQLN2, CPAP, SNORD35B,
PPIL3, KIF5B, ERH, ACIN1, NT5DC1, WEE1, LIMS1, PRPS1, USP10, CHD4, WSB2, UBN2, H4C4, IDH3B, MGST2, SEC31A, MIR144, OGA, ZC3H10, NIBAN1, STX10, BANF1, SYP, WBP4, CORO1C,
EHD1, KBTBD4, APBB2, SENP6, PITX1, SNORD24, RAD51C, PTPN23, MRPL4, NAGK, PRPF6, METTL14, MRRF, TTF2, CLEC11A, SFR1, CIAO2A, SBDSP1, KIF24, RAB3GAP1, OARD1, WRN, PSEN1, ZNF165, LRP6,
BLVRB, AXDND1, LYSMD2, TRMO, MIR4479, LBR, SSR4P1, ROR2, DNAAF2, SERTAD3, GTF2I, ZC3H13, GLS, HMMR, TET1, PRPF38A, MRPL30, ADIPOR2, TOMM40, TBPL1, MRPL50, PFDN5, TMEM126A, DDHD2, DCBLD1,
TOR2A, SCLT1, MSL2, COQ2, TBXA2R, ZNF574, MGST3, VPS9D1, LTO1, DNMT3B, DDIT4, DSG2, TRIB1, ZNF490, ANKHD1-EIF4EBP3, CEBPB, CYP4V2, NSUN6, C5orf15, MAD2L1BP, CENPP, RARS2, SMG7-AS1, SLC25A28, MRPS14,
EIF2S3, RNF115, ATF7IP2, STARD9, G3BP2, ARIH2OS, FKBP15, INO80B-WBP1, OGG1, DNA2, PRPF31, KHSRP, SPI1, ZNHIT1, IST1, CSTF3, CMTM3, COPE, CDC45, THBD, CBX5, CEPT1, SLX4IP, RPS19, MRPS15,
SERAC1, GRPEL2, AP1B1, SMDT1, DOLK, LOC388553, SNORA24, GOLIM4, SKA1, RAD54B, PSME4, ZNF714, NOP10, PLPPR3, GAN, NUP188, MTHFS, RFX2, MRPL22, TBP, FLNC, HAT1, ACADSB, CDC42EP1, RANBP10,
LEPROT, DEPDC5, SGF29, NEIL3, MRPS6, KBTBD2, H2AC13, ZFP36L1, TIMM17A, LOC646626, ANKRD50, NR2F2, ACSL4, H2BC17, SNRPD2, RAB3A, PCYT1A, MIR4523, QARS, UBIAD1, MSTO1, SNORD60, ETV1, PRCP, AHI1-DT,
NFKBIA, MRPS30, OLMALINC, SNORA14B, MAP3K4, MYO19, TGS1, GYPC, CDK19, DR1, CCDC137, HMGB1, MAGOH, CDCA5, ZNF280C, SEC61B, USP48, VBP1, CDK2, GMDS, MPHOSPH10, CCDC85B, HIRIP3, FASN, TSLIG2,
VHL, PRIMPOL, XPO6, HADH, SNAPC1, PTK2B, RNF5P1, USF1, MCM10, RPL29, CEBPZ, AP3M1, SNX33, MIR3661, PDE4A, EFNA4, SLC43A1, TANGO2, IRAG1-AS1, KIF4A, RRM2B, RERE, BLZF1, DNAAF19, AKAP9,
EPHX2, FLJ37035, REDIC1, TRPM7, PDSS1, CCDC59, CDT1, ISOC1, CSAD, GID8, LOC100130987, RPS29, RECQL, CCT6B, ADPRS, F2RL3, CTDSPL2, DYNLT1, TMX1, BYSL, SLC29A3, ZFAND6, ERCC6L2, LOC100131564, LINC00526,
ABCB7, MBD4, ZNF687, P2RX6, ADK, WDR3, UBQLN4, CKS1B, AQP10, HIF1A, SEC63, UQCC6, CILK1, RPRD2, LYPLAL1, TES, NOL11, MED21, ITFG1, TNPO3, ZNF775, APOM, POLR1B, GLUD1, SLC39A10,
CTNND1, CCDC82, SLC30A7, RPL18A, CSKMT, KIF11, NUP155, WDR47, RNF145, ZNF200, GTF3C6, PFKFB2, SNORA78, PPT1, GABPB2, CEP20, BHLHE40, STK40, COX5B, CCDC8, E2F6, CDK1, TAOK1, MYL6, NDUFS1,
ZSCAN12, SEC24A, RPL14, ACYP2, CDC73, GEN1, PHIP, AGA, NDC80, MIR4515, PRPF3, SERBP1, ELL2, NFAT5, RPL23, PPAT, STAR, THAP5, MED20, DLD, RCCD1, PGM2, WRAP73, DNAJB9, MSH2,
GSR, SPEN-AS1, BUB1, WARS2, IRAK4, EIF5A, TMEM258, C10orf71, ODC1, MYLIP, RETSAT, C3orf38, CHERP, UBN1, PAXBP1, EME2, DDX39A, RBM10, GLUL, PEMT, C1orf174, ST6GALNAC1, CSNK1A1, EFTUD2, MAPKAPK3,
MBTPS2, SCARNA13, DNM2, CCDC87, BAG3, HDLBP, TRAPPC12, VMA21, ABI1, MAP4K3, MMP17, CA8, H2BC11, ZNF282, CEP44, HMGCR, CDC42, RPTOR, ITGB1, SPC25, DIPK2A, AIDA, TMEM143, POLR2H, LOC100506844,
CHD7, SAR1B, MAGOHB, FAM174C, PYCARD, STIM1, RB1CC1, CKLF, ZNF552, PRAME, THUMPD3, EME1, TTK, USO1, EHMT1, CCDC148, KNSTRN, PDCD6, RMND5B, ANKRD49, BCL2L2, ESYT2, HOXB9, SACK1A, IK,
UTP4, KRCC1, ELP5, CCNL1, UNC13B, SNORA17A, JPX, XRN2, TWF1, CLINT1, CDK12, SRSF10, APBA3, CARF, GSTCD, INTS13, NOSIP, OAZ3, PDAP1, FAM8A1, HMOX2, XPNPEP1, ZNF580, GAB3, ID2,
KAT7, VPS50, MAML1, CXCL2, USP43, SLC25A5-AS1, HOXC6, HRC, RAD17, TMEM39B, MYH7B, BAK1, CFAP58, ZNF326, EIF4E2, RDH11, MFAP3, PPOX, IDH3G, TKFC, RNF146, ARRDC3, MEAK7, CCDC71L, ERCC1,
IZUMO1, NIPBL, ZSWIM1, ECI2, CBS, RPUSD4, BTG3, GAL, SUGP1, SOCS1, CEP89, FBF1, POGK, ARPC4-TTLL3, TIA1, MAP10, STK38, COG8, NCK1, HEXA, DPP9, ERCC2, FBXL13, RRP1, INTS9,
WDR53, TMA16, KCMF1, IDH2, FHOD1, SPOP, TFPT, CYSTM1, SEC23A, FSAF1, LOC389247, LDAF1, BRCA2, ECI1, MIR451A, TMED7-TICAM2, DGCR2, CCNI, PSMC6, EIF5B, SLC10A3, H2BC13, DNAH14, ELAC2, PFKM,
ANKMY2, POU6F1, KBTBD3, USP45, TIMCC, GRWD1, R3HDM1, ESYT1, RAB1B, ATG7, ASF1B, ZBED11, STK3, PEX13, NFE2L1, FKBPL, KIAA0232, PRDX6, POC1B-GALNT4, MELTF, ZNF174, LARP1B, ZKSCAN8, MRPL47, EMC8,
POU2F3, SACK1D, NPRL3, CNPY3, NUFIP2, HNRNPA3, AMZ2P1, SUCLG1, ATG10, GPD2, HSPH1, NDUFAF7, SMG8, UGGT1, LRP10, PYROXD1, POLQ, FBXO7, NDUFA12, SNX30, TXNDC2, CBR4, WDSUB1, POP7, LOC81691,
NDUFAF1, TYMSOS, PRXL2B, ZYX, ZZZ3, MAN1A1, SAE1, NDRG1, TMEM268, ZFYVE16, STX16-NPEPL1, MAPDA, ZC3HC1, GORAB, POLR1H, CR1L, PLAG1, NANP, CAPRIN2, SARNP, SEC24D, PEX16, BIRC2, GPATCH3, TFR2,
ZRANB2-AS1, DUSP5, B9D1, PHOSPHO2-KLHL23, ATP7A, EXOC4, PPDPF, FAHD2A, SMCR8, UCP2, H2AC11, HNRNPL, CUL2, MTBP, GOLGA8B, SNORD68, CYCS, REV3L, NMT1, JAK2, PIM3, THAP1, TAX1BP1, RMC1, SNHG4,
CAVIN2, PARK7, MRPL15, INTS2, UPF2, TMEM169, ARL5A, FAM168B, ARL15, PSMA7, MXD4, RPL18, CCT5, DNASE2, SNORD44, NABP1, ZNF449, TARBP2, BPNT2, MRPL2, MON2, RCC2, WDR82, METTL2B, FLJ13224,
ICA1, RAB33B, CIZ1, CIB1, STAT3, PSMD14, LMLN, ALKBH6, UFM1, RAB31, UBE2V1, PIGF, RAVER1, EEF1AKMT1, STRIP1, LNX2, MTF1, HEXIM2, DARS2, DHFR2, ENO1, PPWD1, OPA3, GDE1, LACTB2,
DZIP3, UQCC3, EIF3F, SESN2, MKKS, LEPR, MIER1, BOLA3, H2AC1, CFAP68, GBA1, P2RX4, SRPRA, YIPF6, FAM3C, GABRE, GLE1, AIMP2, BMS1P4, COX14, DCAF8, NUP37, PBLD, SERPINI1, SPC24,
KCNAB2, BAZ1B, UBE2D3, POLR3B, ZNF766, SEPTIN7, CMTR2, SNORA71D, ERMARD, MIR20A, ME2, MED28, DHRS3, SF3B6, PTPN1, CCDC90B, POLE3, STIL, IP6K1, KPNA3, GORASP2, TSEN15, TTC3, MARCHF6, SNW1,
FZD5, AAAS, ECHDC1, CWC25, NGB, MTRF1, ERLIN1, ETV3, MIR638, XYLB, WDR41, CLHC1, SNORD2, PHOSPHO2, STRIP2, SLAIN2, GTF2F2, SNORA80B, BET1L, ABHD2, MGAT2, GDF15, SMYD5, NIF3L1, BBS12,
ABCD1, UFSP1, METTL25, TNIK, SLU7, LRIF1, POC5, CPSF2, ATG3, FADD, PTPN2, STXBP3, GXYLT1, NETO2, TMEM60, MIR4710, RPS10-NUDT3, NFXL1, RBBP4, SNORD12C, TOMM6, FANCA, RAD51AP2, GARS1, EEF2,
MED26, INTS5, TOB2P1, LIPT1, MIR17HG, SOCS2, RIPK2, SLC25A11, MTPAP, ADARB1, DPM1, ECD, JMY, DIP2A, NUDCD1, UTP25, SWT1, ALG14, MIR3613, PSMB1, MIR3175, THRB, NUCB1, PSMA5, DRAM1,
EAF2, USP53, TPRKB, OSGIN1, JUP, RFFL, LRRC46, ANXA4, SPAG5-AS1, PJA2, RPL22L1, SSB, COX5A, PIK3CG, RPF1, RBM48, BLTP2, LARS1, AHSA1, TMEM131, DPP3, FMC1, C1QBP, FBXO4, RPAP2,
SNORD50A, SUSD1, CCDC180, BPHL, NRTN, SRSF6, HDAC4, PSPC1, NAE1, SNORD12, CNP, PAN3, NOCT, FZD4, NDUFA7, TCAF1, GTF2A1, HIKESHI, SFPQ, PRR14, NEAT1, LINC00471, CNOT10, KDM4D, DOHH,
STAT1, GTPBP2, HTRA2, TAS1R1, LZIC, CLIP1, REXO2, ITGB3BP, RPS11, TIMM8A, PABPN1, SHC1, SNRNP25, C21orf58, TUT1, ZNFX1, MKS1, AASDH, CBLL1, ZFP30, MAPK14, MIR4766, DUSP12, MR1, CDC42SE1
